# Vascular leptomeningeal cell, Ventral posterior hypothalamus (VPH)

Organism: Mus musculus
Source: CellMarker 2.0
Tissue: Ventral posterior hypothalamus (VPH)
Condition: normal

Marker genes (3):
- Dcn (decorin): experiment (PMID 33119507)
- Fxyd5 (FXYD domain-containing ion transport regulator 5): experiment (PMID 33119507)
- Slc47a1 (solute carrier family 47, member 1): experiment (PMID 33119507)

Papers: Cellular taxonomy and spatial organization of the murine ventral posterior hypothalamus. eLife 2020 (PMID 33119507)
